Organism: Homo sapiens
Source: Enrichr library Jensen COMPARTMENTS
Set type: proteins located in a subcellular compartment
Resource: http://compartments.jensenlab.org/

Genes (12):
- AXIN1 (axin 1)
- CTNNB1 (catenin beta 1)
- DKK1 (dickkopf Wnt signaling pathway inhibitor 1)
- DVL1 (dishevelled segment polarity protein 1)
- LGR5 (leucine rich repeat containing G protein-coupled receptor 5)
- LRP5 (LDL receptor related protein 5)
- LRP6 (LDL receptor related protein 6)
- PTPN12 (protein tyrosine phosphatase non-receptor type 12)
- RNF43 (ring finger protein 43)
- RSPO1 (R-spondin 1)
- WNT1 (Wnt family member 1)
- WNT3A (Wnt family member 3A)

Gene list: Wnt-Frizzled-LRP5/6 complex
